Gene list: Rhabdomyosarcoma alveolar
Species: Homo sapiens
Database: Enrichr library Rare Diseases GeneRIF Gene Lists
Set type: genes associated with a disease
Resource: https://www.ncbi.nlm.nih.gov/gene/about-generif

Genes (162):
ACKR3, ACTL6A, AKT1, ALK, AP2B1, APEX1, ATM, BMP2, BMP4, BRAF, BRD4, CAPN1, CAPN2, CAV1, CBX3, CCN3, CCND1, CCND2, CD226, CD248, CDH3, CDK4, CDKN1B, CDKN1C, CDKN2A,
CDKN3, CHD4, CHRNA1, CHRNG, CNR1, CPT1A, CRKL, CRX, CSNK2A1, CSPG4, CTAG1B, CTNNB1, CXCL11, CXCL12, CXCR3, CXCR4, DAG1, DLK1, DMD, DNMT3B, EFNB2, EGFR, EGR1, ELMO1, ENG,
EPHA3, EPHB4, EPO, EPOR, EWSR1, EZH2, FAM193B, FANCD2, FBN2, FBXO32, FEM1A, FGFR1, FGFR4, FLI1, FOXF1, FOXM1, FOXO1, FRZB, FSCN1, FURIN, GLI1, GPC3, GSK3B, HDAC4, HES6,
HMGA2, HMOX1, HPSE, HRAS, IGF1, IGF1R, IGF2, IGFBP2, IL4R, ILK, ISL1, JAK2, JARID2, JUP, KAT2B, KCNA3, KCNA5, KCNMA1, KLRK1, KRAS, LEF1, LMO4, MAP2K1, MAP2K2, MAP2K4,
MAPK8, MCL1, MDM2, MDM4, MEG3, MET, MIR204, MIR206, MIR27A, MYB, MYCN, MYCNOS, MYOD1, MYOG, NAMPT, NCOA1, NCOA2, NELL1, NEU2, NOG, NOTCH3, NR0B1, NR4A1, PARD6A, PARP1,
PAX2, PAX3, PAX5, PAX7, PAX8, PDGFRA, PDGFRB, PDPK1, PDPN, PIK3CA, PLK1, PMAIP1, PRKCI, PROM1, PTCH1, PTPN11, RASGRF1, RB1, RMST, ROR1, SGCA, SIRT1, SMYD1, SNAI1, SOX10,
SPRY1, TDP1, TFAP2B, TGFB1, TP53, TSPAN31, VEGFA, WNT3A, WT1, XPO1, YBX1, YES1
